regulation of signaling
Schizosaccharomyces pombe, Gene Ontology annotations

Any process that modulates the frequency, rate or extent of a signaling process.

Identifier: GO:0023051
Parent terms: is a regulation of biological process
Regulates: regulates signaling
Child terms with annotated genes: regulation of signal transduction (140); positive regulation of signaling (50); negative regulation of signaling (83)
Aspect: biological process
Evidence codes: ISS sequence or structural similarity

Genes annotated directly (1):
- SPOM_SPAC16E8.13 (ubiquitin-protein ligase E3): involved in, ISS

Further genes annotated to more specific terms (140):
ade3, ark1, atf1, bhd1, bub3, byr4, cdc16, cdc2, cfh1, cgs1, cgs2, ckk2, clp1, cmk1, cpc2, csc1, csc2, csc3, csc4, dis2, dma1, dnt1, ecl1, ecl2, ecl3,
ekc1, etd1, fil1, fin1, fnp1, gad8, gap1, gcn2, gcn3, gea1, glc8, gpa1, gtr1, gtr2, hhp1, hhp2, iml1, jmj4, klp5, klp6, lam1, lam2, lam3, lam4, mak2,
mak3, mam2, map2, map3, mcs4, mfm1, mfm2, mfm3, mpr1, mtl2, ncs1, npr2, npr3, nro1, ofd1, paa1, pab1, par1, par2, pck1, pck2, pcr1, pek1, pib2, plo1,
pmk1, pmp1, pom1, ppa2, ppa3, ppb1, ppe1, ppk32, psr1, ptc1, ptc3, ptc4, ptr2, pyp1, pyp2, ras1, rga4, rga5, rga7, rgf1, rgp1, rgs1, rhb1, rho1, rho2,
rhp6, ric1, rnc1, ryh1, sck1, sea2, sea3, sea4, sec13, sec71, sec72, sec73, sec74, seh1, shk1, shk2, sid4, sos7, spc7, spo7, SPOM_SPAC18B11.11, SPOM_SPCC297.05, ssp1, ssp2, ste4,
ste6, ste7, sxa2, syt22, tap42, tdh1, tip41, tpx1, tsc1, tsc2, ubc11, ubr1, vam6, ypa2, ypt71
